Set: PMC9279158-41588 2022 1100 MOESM3 ESM.xlsx-Supplementary Table 14-iCMS3 Down
Species: Homo sapiens
Database: Enrichr library Rummagene signatures
Study: PMC9279158
Set type: gene sets mined from supplementary tables of open-access papers
Resource: https://rummagene.com/

Labelled down (52):
A1CF AIFM3 AKAP1 AQP8 ATP10B CA4 CDHR1 CDX2 CEACAM21 CEBPA CFTR CHP2 CKB DDC ESPN FABP1 FCGRT GJB1 GPR15LG HNF4A ID1 KLC4 MAPK13 MAVS MEP1A
MS4A12 NOX1 NUAK2 NXPE4 PCSK1N PHYH PID1 PKIG PM20D2 PPP1R14D RETREG1 SATB2 SELENOP SEMA5A SHD SLC26A2 SLC26A3 SLC39A5 SMAP1 SPINK1 ST6GAL1 TFCP2L1 THBS1 TLE2 UGT2A3
VAV3 ZBTB10
